Organism: Homo sapiens
Source: Alliance of Genome Resources disease annotations
Evidence codes: IAGP association of genotype and phenotype; IEA electronic annotation

Associated genes (1):
- TMEM67 (transmembrane protein 67): implicated via orthology, IEA based on Tmem67 (Mmu) | implicated, IAGP PMID:17160906; IAGP

Disease: Joubert syndrome 6
A Joubert syndrome that has material basis in homozygous or compound heterozygous mutation in the TMEM67 gene on chromosome 8q22.
Identifier: DOID:0111001
Synonyms: JBTS6
Parent terms: is a Joubert syndrome; is a ocular motility disease; is a kidney disease
